Organism: Homo sapiens
Source: Enrichr library ARCHS4 TFs Coexp
Set type: genes whose expression correlates most with the named gene across public RNA-seq samples
Resource: http://amp.pharm.mssm.edu/archs4

Genes (299):
ABRACL, AC007040.11, AK6, AL365202.1, AMD1P4, ANAPC11, AP1S3, APOC1P1, ATP5IF1, ATP5MK, ATP5PF, BCCIP, BOLA3, BRCA1, BRCA2, BRIX1, BTNL2, C11orf58, C11orf98, C12orf43, C1orf52, C2orf81, CCDC150, CCDC59, CCNB3P1,
CD40LG, CDC123, CDC26, CDKN3, CENPE, CENPK, CENPN, CENPU, CENPW, CFAP299, CHAF1B, CHCHD1, CHCHD7, CHEK1, CHEK2, CHRNA5, CKS1B, CKS2, CLSPN, CMC1, CNIH4, COIL, COMMD3, COX17, COX6A1,
CSTF1, CWC15, CWF19L1, DCTN3, DDX10, DDX18, DDX46, DDX52, DGUOK, DNAJB14, DNAJC2, DNTTIP2, DPY30, DYNLT2B, EED, EEF1E1, EIF3EP2, ENOPH1, ENY2, ERVMER34-1, ESF1, EXOSC3, EXOSC8, EXOSC9, FAM133B,
FAM74A4, FASLG, FBXO5, FKBP3, FKBP4P1, FLJ42102, G2E3, GALK2, GINS2, GINS3, GLB1L3, GMEB1, GMNN, GPATCH4, GRM6, GTF2A2, H2AZ1, HAT1, HAUS1, HAUS8, HELLS, HES6, HMGB1, HMGB1P5, HSPE1,
INGX, KIF20B, KNOP1, KRT18P18, L1TD1, LARP7, LCTL, LDHBP1, LEO1, LSM3, LSM5, LSM6, MAD2L1, MAGOHB, MALSU1, METTL2A, METTL5, MIS18A, MIS18BP1, MMACHC, MORN3, MPHOSPH10, MPHOSPH6, MPHOSPH8, MRPL13,
MRPL20, MRPL32, MRPL47, MRPL50, MRPL51, MRPL57, MRPS17, MRPS17P1, MRPS18C, MRPS21, MRPS23, MT-CO2, MTF2, N4BP2, NDE1P2, NDUFA3, NDUFAF2, NDUFAF4, NDUFB1, NDUFB3, NDUFB4, NDUFS5, NFX1, NIFK, NME1,
NOL8, NOL8P1, NOP10, NOP58, NPAT, NPM1, NUBPL, NUDT5, NUP35, OIP5, P2RX5-TAX1BP3, PAK1IP1, PARPBP, PBDC1, PCLAF, PCNA, PDCD6IPP2, PET100, PFDN4, PFN1P8, PHAX, PHB1P19, PHF14, PMS1, POLD3,
POLR2F, POLR2K, POLR3G, POLR3K, POMP, PPAT, PPEF1, PPIG, PPP2R3A, PRIM1, PRPF3, PSMA2, PSMA3, PSMA4, PSMB6, PTMA, PUM3, RAD51, RAD51AP1, RAD51C, RAN, RBBP4, RBIS, RBM48, RBX1,
RFC4, ROMO1, RP11-157G21.2, RP11-195B21.3, RP11-211A18.2, RP11-268I9.1, RP11-381E24.1, RP11-45P15.2, RP11-486M3.3, RP11-556O9.4, RP11-651P23.2, RP11-737O24.3, RPA3, RPAIN, RPF2, RPL21, RPL21P135, RPL21P44, RPL22L1, RPL39L, RPP30, RRP15, RSF1, RSL1D1, SARNP,
SCFD1, SEH1L, SELENOH, SEM1, SF3B6, SGO1, SHC1P2, SLIRP, SMC3, SNRPA1, SNRPB2, SNRPD1, SNRPD3, SNRPE, SNRPF, SNRPG, SPC25, SPDYE21, SRP14, SRRM1, SRSF7, SS18L2, SSB, SSBP1, STRA13,
SUMO1, SUMO2, SYT14, TERF1, TGS1, THOC2, TIMM17A, TIMM8A, TIMM8B, TIPIN, TMA7, TMEM14B, TMEM150C, TMEM170A, TMEM270, TMEM44, TOMM5, TPRKB, TRAPPC4, TRMO, TRMT10C, TRMT13, TXNDC17, UBE2T, UBE2V2,
UPF3B, UQCR10, USP15, USP16, USP44, UTP15, VASH2, VRK1, WDR12, ZEB2, ZIM3, ZNF286B, ZNF439, ZNF486, ZNF665, ZNF684, ZNF713, ZNF714, ZNF716, ZNF738, ZNF875, ZNHIT3, ZRANB2, ZWILCH

Gene set: TTF1 human tf ARCHS4 coexpression
